Compound: PD231363
Species: Homo sapiens
Database: Probes & Drugs

Targets (5):
- FTL (ferritin light chain): biochemical pActivity 4.7
- KMT2A (lysine methyltransferase 2A): biochemical pActivity 4.55
- MAPK1 (mitogen-activated protein kinase 1): biochemical pActivity 4.8
- MAPT (microtubule associated protein tau): biochemical pActivity 4.82
- MEN1 (menin 1): biochemical pActivity 4.55
